# monocarboxylic acid transport

Organism: Sus scrofa
Source: Gene Ontology annotations
Aspect: biological process
Evidence codes: IEA electronic annotation

The directed movement of monocarboxylic acids into, out of or within a cell, or between cells, by means of some agent such as a transporter or pore.

Genes annotated directly: involved in, IEA (13):
SLC16A1, SLC16A8, SLC16A11, SLC16A6, SLC16A13, SLC6A11, SLC16A14, SLC16A4, SLC6A12, SLC16A5, LOC100156854, SLC16A3, SLC16A7

Further genes annotated to more specific terms (93):
- A0A287B9U4
- A0A5G2R3N8
- A0A8W4FH83
- ABCB11 (ATP binding cassette subfamily B member 11)
- ABCC11 (ATP binding cassette subfamily C member 11)
- ABCC2 (ATP binding cassette subfamily C member 2)
- ABCD1 (ATP binding cassette subfamily D member 1)
- ABCD2 (ATP binding cassette subfamily D member 2)
- ABCD3 (ATP binding cassette subfamily D member 3)
- ABCD4 (ATP binding cassette subfamily D member 4)
- ABCG2A (ATP binding cassette subfamily G member 2A)
- ACE (angiotensin I converting enzyme)
- ACSL1 (acyl-CoA synthetase long chain family member 1)
- APOE (apolipoprotein E)
- BDKRB2 (bradykinin receptor B2)
- CPT1A (carnitine palmitoyltransferase 1A)
- CPT1B (carnitine palmitoyltransferase 1B)
- CPT2 (carnitine palmitoyltransferase 2)
- CRABP2 (cellular retinoic acid binding protein 2)
- DRD3 (dopamine receptor D3)
- DRD4 (dopamine receptor D4)
- FABP1 (fatty acid binding protein 1)
- FABP2 (fatty acid binding protein 2)
- FABP3 (fatty acid binding protein 3)
- FABP4 (fatty acid binding protein 4)
- FABP5 (fatty acid binding protein 5)
- FABP6 (fatty acid binding protein 6)
- FABP7 (fatty acid binding protein 7)
- GOT2 (glutamic-oxaloacetic transaminase 2)
- LEP (leptin)
- LOC100511343 (platelet glycoprotein 4)
- LOC145303668 (peripheral myelin protein 2-like)
- MFSD2A (MFSD2 lysolipid transporter A, lysophospholipid)
- MPC1 (mitochondrial pyruvate carrier 1)
- MPC1L (mitochondrial pyruvate carrier 1 like)
- MPC2 (mitochondrial pyruvate carrier 2)
- NMUR2 (neuromedin U receptor 2)
- NOS2 (nitric oxide synthase 2)
- OC90 (otoconin 90)
- P04416
- PLA2G10
- PLA2G12A (phospholipase A2 group XIIA)
- PLA2G12B (phospholipase A2 group XIIB)
- PLA2G1B (phospholipase A2 group IB)
- PLA2G2A (phospholipase A2 group IIA)
- PLA2G2C (phospholipase A2 group IIC)
- PLA2G2D (phospholipase A2 group IID)
- PLA2G2E (phospholipase A2 group IIE)
- PLA2G2F (phospholipase A2 group IIF)
- PLA2G3 (phospholipase A2 group III)
- PLA2G5 (phospholipase A2 group V)
- PNPLA8 (patatin like phospholipase domain containing 8)
- PPARD (peroxisome proliferator activated receptor delta)
- PROCA1 (protein interacting with cyclin A1)
- RBP1 (retinol binding protein 1)
- RBP2 (retinol binding protein 2)
- RPS6KB1 (ribosomal protein S6 kinase B1)
- SLC10A1 (solute carrier family 10 member 1)
- SLC10A2 (solute carrier family 10 member 2)
- SLC10A3 (solute carrier family 10 member 3)
- SLC10A4 (solute carrier family 10 member 4)
- SLC10A6 (solute carrier family 10 member 6)
- SLC16A12 (solute carrier family 16 member 12)
- SLC16A9 (solute carrier family 16 member 9)
- SLC17A5 (solute carrier family 17 member 5)
- SLC22A1 (solute carrier family 22 member 1)
- SLC22A11 (solute carrier family 22 member 11)
- SLC22A13 (solute carrier family 22 member 13)
- SLC22A2 (solute carrier family 22 member 2)
- SLC22A6 (solute carrier family 22 member 6)
- SLC22A7 (solute carrier family 22 member 7)
- SLC22A8 (solute carrier family 22 member 8)
- SLC25A20 (solute carrier family 25 member 20)
- SLC26A7 (solute carrier family 26 member 7)
- SLC27A1 (solute carrier family 27 member 1)
- SLC27A3 (solute carrier family 27 member 3)
- SLC27A4 (solute carrier family 27 member 4)
- SLC27A5 (solute carrier family 27 member 5)
- SLC27A6 (solute carrier family 27 member 6)
- SLC2A1 (solute carrier family 2 member 1)
- SLC51A (solute carrier family 51 member A)
- SLC51B (SLC51 subunit beta)
- SLC5A12 (solute carrier family 5 member 12)
- SLC5A6 (solute carrier family 5 member 6)
- SLC5A8 (solute carrier family 5 member 8)
- SLC6A8 (solute carrier family 6 member 8)
- SLCO1C1 (solute carrier organic anion transporter family member 1C1)
- SLCO2A1 (solute carrier organic anion transporter family member 2A1)
- SLCO2B1 (solute carrier organic anion transporter family member 2B1)
- SLCO3A1 (solute carrier organic anion transporter family member 3A1)
- SLCO4A1 (solute carrier organic anion transporter family member 4A1)
- TSPO2 (translocator protein 2)
- UCP2 (uncoupling protein 2)

Identifier: GO:0015718
Parent terms: is a carboxylic acid transport
Child terms with annotated genes: acetate transport (1); pyruvate transport (6); bile acid and bile salt transport (12); lactate transport (5); uronic acid transmembrane transport (1); biotin transport (3); creatine transmembrane transport (3); pantothenate transmembrane transport (1); fatty acid transport (69); bile acid secretion (2); aldonate transmembrane transport (1); 5-aminolevulinic acid import across plasma membrane (1); nicotinate transport (2)
